Organism: Homo sapiens
Source: miEAA, miRTarBase mature

microRNAs (25):
hsa-miR-5580-3p hsa-miR-3680-3p hsa-miR-557 hsa-miR-6795-5p hsa-miR-450b-5p hsa-miR-5589-3p hsa-miR-129-5p hsa-miR-4716-3p hsa-miR-8068 hsa-miR-6794-5p hsa-miR-135b-3p hsa-miR-4748 hsa-miR-625-5p hsa-miR-6867-5p hsa-miR-574-5p hsa-miR-507 hsa-miR-6805-5p hsa-miR-16-5p hsa-miR-4278 hsa-miR-657 hsa-miR-6887-5p hsa-miR-5087 hsa-miR-4464 hsa-miR-6732-5p hsa-miR-3665

microRNA set: DNAJC15
